mannokinase activity (GO:0019158)
Homo sapiens, miEAA, GO Annotations indirect mature

microRNAs (48):
hsa-miR-615-3p hsa-miR-335-5p hsa-miR-4799-5p hsa-miR-93-5p hsa-miR-362-3p hsa-miR-329-3p hsa-miR-4509 hsa-miR-409-3p hsa-miR-4524b-3p hsa-miR-3202 hsa-miR-6733-3p hsa-miR-3924 hsa-miR-627-3p hsa-miR-6887-5p hsa-miR-4263 hsa-miR-5011-5p hsa-miR-8080 hsa-miR-6079 hsa-miR-190a-3p hsa-let-7b-5p hsa-miR-6758-3p hsa-miR-92b-5p hsa-miR-3941 hsa-miR-99b-5p hsa-miR-10a-5p
hsa-miR-4533 hsa-miR-3191-3p hsa-miR-5580-3p hsa-miR-30a-5p hsa-miR-4302 hsa-miR-10b-5p hsa-miR-3909 hsa-miR-6852-3p hsa-miR-3163 hsa-miR-4789-5p hsa-miR-8485 hsa-miR-6072 hsa-miR-23b-3p hsa-miR-568 hsa-miR-576-5p hsa-miR-4744 hsa-miR-4789-3p hsa-miR-6891-3p hsa-miR-1296-5p hsa-miR-603 hsa-miR-1277-5p hsa-miR-1295b-3p hsa-miR-6795-5p
